Organism: Mus musculus
Source: Gene Ontology annotations
Aspect: biological process
Evidence codes: IMP mutant phenotype

Genes annotated directly (1):
- Igfbp5 (insulin-like growth factor binding protein 5): involved in, IMP PMID:15010534

GO term: negative regulation of skeletal muscle hypertrophy
Any process that stops, prevents or reduces the frequency, rate or extent of skeletal muscle hypertrophy.
Identifier: GO:1904205
Synonyms: down regulation of skeletal muscle hypertrophy; down-regulation of skeletal muscle hypertrophy; downregulation of skeletal muscle hypertrophy
Parent terms: is a negative regulation of muscle hypertrophy; is a negative regulation of muscle adaptation; is a regulation of skeletal muscle hypertrophy
Regulates: negatively regulates skeletal muscle hypertrophy
